Organism: Mus musculus
Source: miEAA, GO Annotations indirect mature

microRNAs (28):
- mmu-miR-19b-3p
- mmu-miR-466l-5p
- mmu-miR-1264-3p
- mmu-miR-190a-5p
- mmu-miR-1192
- mmu-miR-466k
- mmu-miR-466q
- mmu-miR-362-3p
- mmu-miR-329-3p
- mmu-miR-706
- mmu-miR-495-3p
- mmu-miR-297a-5p
- mmu-miR-339-5p
- mmu-miR-340-5p
- mmu-miR-181a-5p
- mmu-miR-10b-5p
- mmu-miR-149-5p
- mmu-miR-3082-5p
- mmu-miR-758-3p
- mmu-miR-292a-5p
- mmu-miR-466d-5p
- mmu-miR-324-3p
- mmu-miR-541-5p
- mmu-miR-290a-5p
- mmu-miR-466i-5p
- mmu-miR-181b-5p
- mmu-miR-10a-5p
- mmu-miR-675-3p

microRNA set: positive regulation of actin filament depolymerization (GO:0030836)
